# Lymphoblastoid BTO:0000773 X126.126 HM45.GM12878

Organism: Homo sapiens
Source: Enrichr library ProteomicsDB 2020
Set type: proteins with high abundance in a cell line or tissue by mass spectrometry
Resource: https://www.proteomicsdb.org/

Genes (285):
AAK1, AASDHPPT, ABI3, ACAD9, ACSL1, ADAT1, AHDC1, AIP, ALDH4A1, AP1S2, AP3S1, APOBEC3G, APOL2, APTX, ARFGAP1, ARHGAP39, ARL6, ARPC5L, ARPP19, ASCC1, ASCC2, ATP8B3, ATXN10, B4GALT5, BARD1,
BCAT2, BCOR, BLVRA, BRF1, BRK1, BTK, CAMKK2, CASP3, CASZ1, CBFA2T2, CCDC102A, CCNK, CD300A, CD37, CD48, CD80, CDK2, CDK6, CDV3, CHRAC1, CIB1, CISD2, CLP1, CNPY3, COASY,
COMMD10, COMMD2, COMMD8, COPB2, COX14, CSPP1, CUL1, CWC15, CYB561A3, CYBA, CYFIP2, DDB2, DDX41, DENND4A, DHRS11, DIS3, DLAT, DNAH17, DRG1, DTL, DYM, EARS2, EBI3, ECHDC1, EHD4,
EIF2AK2, EIF2D, EIF4E, EIF5B, ELP3, ELP6, ENPP4, EPC1, EPHB6, EPS15, EVI5, FAAP100, FAS, FBXO11, FCER1G, FCGR2B, FCHO1, FIBP, FKBP11, FOXRED1, GADD45GIP1, GATM, GBP1, GEMIN2, GEMIN4,
GM2A, GMFB, GNAI3, GNB1L, GOLGA7, GOSR1, GOSR2, GPKOW, GRK3, GSTM1, GTF2A2, GTF2I, GTF2IRD1, H1-5, H2AX, HIBCH, HK2, HLA-DMA, HLA-DQA1, HLA-DRB3, HS2ST1, IARS1, IDH3G, IFI35, IFI44L,
IFIT1, IFIT3, IGLV4-3, IRAK4, ITGAL, ITGB8, KDM6A, KIF1C, KLHL34, KMO, KYAT3, LARP6, LATS1, LITAF, LMTK2, LSM1, LYST, MAD2L1BP, MANSC1, MAP2K1, MED10, MEMO1, MGAT2, MMS19, MORF4L1,
MOSPD2, MRPL10, MRPL14, MRPL17, MRPL20, MRPL21, MRPL44, MRPL9, MRPS28, MRPS30, MTMR6, MVK, MYO1G, NAA15, NAGK, NAPA, NDEL1, NDUFA12, NDUFB3, NDUFB6, NDUFS2, NGLY1, NIP7, NMI, NOB1,
NOC2L, NRDC, NSDHL, NSUN2, NSUN4, NT5C, NT5DC1, NUBP2, NUDT4, NUP37, OAS2, PAK1IP1, PCLO, PHF12, PHF21A, PHF5A, PHF6, PIGK, PITHD1, PKD1, PLCH1, PLXNA2, POLD1, POLI, POU2AF1,
PPID, PPIL1, PPP1R7, PPP1R8, PRIM1, PRPF8, PRPSAP2, PSMD10, PSMD8, PTPN1, RAB33B, RABIF, RASSF2, RB1, REST, RFC1, RFC4, RGL2, RILPL2, RNASEH2B, RNASET2, SAFB2, SAMM50, SDHC, SEC31A,
SENP6, SERPINB9, SF3B4, SH3BP1, SH3GLB1, SIK2, SLC25A10, SLC25A4, SLC43A3, SLC4A1AP, SMARCD2, SMC1B, SNX1, SNX14, SOS2, SREBF2, SRF, SRP72, SS18, STARD13, STAT1, STAT3, STS, SUCLA2, SUCLG2,
SYAP1, TBX3, TFAM, THUMPD1, TIAL1, TIFA, TIMM17B, TNRC18, TNRC6C, TOMM20, TOP1, TPCN1, TPP2, TRA2A, TRAPPC4, TRAPPC5, TRERF1, TRIM25, TSN, TSPAN10, TTC21B, UBE2E1, UBE3A, UCK2, USP10,
USP16, USP40, VPS33A, VPS4B, WDFY4, WDR18, YARS1, YIPF4, ZBTB2, ZMPSTE24
